Organism: Mus musculus
Source: miEAA, NPInter mature

microRNAs (6):
mmu-miR-323-3p mmu-miR-1928 mmu-miR-31-5p mmu-miR-144-3p mmu-miR-135a-5p mmu-miR-135b-5p

microRNA set: NONMMUG015984
